15280659-Table1
Homo sapiens, Harmonizome dataset GeneSigDB Published Gene Signatures

Study: PMID:15280659
Link: http://genesigdb.org/genesigdb/signaturedetail.jsp?signatureId=15280659-Table1
Set type: PubMedID
Association: gene-PubMedID associations by PubMedID of publication reporting gene signature
Measurement: association by data aggregation

Genes (26):
ARID4A, ATF3, CAP2, CEACAM1, CEBPD, CGB5, CRABP2, CSF2, CXCL8, CXCR4, CYP1B1, DUSP8, FUS, GADD45A, GFRA2, HCK, HGF, HNF1B, IGFBP5, MDM2, MUC1, RELB, SERPINE1, TNFAIP3, TRAF1,
VDR
